Factor: ZNF692 (zinc finger protein 692)
Species: Homo sapiens
Database: ChIP-Atlas target genes
Method: ChIP-seq peaks within 1 kb of the transcription start site, averaged over public experiments; at most 1,000 genes are listed

Genes ranked by mean peak score (1000):
CELSR2, ERRFI1, KIF1C, INCA1, EFCAB14, OLIG1, SNX15, GCDH, REEP4, INAFM2, RWDD3, PCMTD2, RMC1, PITPNA, ASH2L, RCAN1, PISD, ZNF687, ZNF567, EXD1, CHP1, GLO1, HYAL2, EN2, SURF4,
VASP, ETHE1, HOXB13, EPB41L5, HECTD2, GAPDH, CHD1L, RPL31, NAV2, KNDC1, STK35, DNM1L, ANXA2R, MPP2, PAPOLA, TMEM147, KBTBD8, FUT1, FAM89B, HSP90AB1, RBAK-RBAKDN, RBAK, PAK4, RNF14, ENDOG,
RNF227, SOCS2, RASSF8, SFN, PRKAR1A, GOLPH3, GMEB1, PMVK, FJX1, CCDC9, FBRS, DDX47, POU3F1, PARD3B, SHKBP1, HOXD8, CAMK2B, TMEM230, RAB11FIP1, MAP2K3, GGA1, ZNF44, WDR81, SNUPN, HOOK2,
PDE6D, COPS7B, SLC45A1, MICOS13, HSD11B1L, CFL2, KLF9, PIAS4, ZNF692, CUL7, ABCD3, TCEAL9, CRELD1, SHLD2, GLUD1, MECR, HROB, LMCD1, TNS1, ZSWIM2, XRCC6, DESI1, SEH1L, FAM234B, S100A2,
ZDBF2, MAP1S, GOLGA3, EXOC5, AP5M1, LSR, MRTFA, IER5, GGCT, ELOVL7, PEX5, CDIP1, PTER, STAT6, PPT1, LMBR1L, MED13, CHRFAM7A, ATP2B4, CBX6, FKBP1A, DELE1, IRAK1BP1, RIPOR3, SPRTN,
EXOC8, LRIG2, ZNF703, ERICH6, TEX2, ZNF230, CDK7, ZFP69, SLC6A1, TTC23, PTPRZ1, FGF1, ANTXR2, GBA1, MGAT1, SEMA6C, TM2D1, AKAP11, PARM1, CUL9, PTPRG, MEF2D, ZNF589, SNRNP70, FAXDC2,
SLC9D1, DCUN1D2, ZBTB8A, TAF6, CNPY4, EFR3B, B4GALT1, KATNIP, GTF3C1, CDKL5, TYW1, SBDS, PPP1R16A, FOXQ1, ROBO1, NEU3, TCAF2, KDELR2, ODF2, CTDP1, TMEM51, FUNDC1, ZFP30, WIPF2, NDE1,
MARF1, FMNL3, MPZL1, AXL, POGLUT3, CELSR3, NACC2, MACROD1, MAFB, DLG1, CPD, PPP2R5E, SENP8, MYO9A, EXOC7, LMNA, GRHL3, DYNC1I2, SENP3, IFRD1, SEMA6A, DYNLT4, BTBD19, ZNF420, MXD3,
DYRK1B, GUK1, AKAP10, RABGGTA, PAX6, SNRNP35, MOB3A, IZUMO4, NFATC4, CDK20, CTDSP1, MARVELD1, PFKFB4, PPP5D1P, ETV6, CALM3, SUN2, LHX9, HIVEP3, RNF6, DRC8, PHETA1, RAD51B, NBPF1, REEP6,
PCSK4, EPHX4, LSM1, BAG4, PGK1, HOXA13, MICAL2, SH3GLB1, EIF1AD, BANF1, YEATS4, PNPLA6, RHBDD1, MORN4, TMEM63A, C8orf76, ULK2, ZNF628, WNT2B, ZNF584, INIP, SLC25A10, UVSSA, FNIP1, UBA52,
GPR153, ZNF564, CSTF2T, NCOA7, THAP9, SEC31A, TMEM39B, CLOCK, TMEM63B, MRPL14, EXOSC9, INPP5A, IRF5, CCNB1, SHISA5, CKAP5, MAP2K1, SLC25A23, B9D1, STEAP1, DMXL2, CPSF6, CASC3, HNRNPUL1, MRPL34,
ST6GALNAC3, CRABP2, NEXN, TGFBR3, OSMR, SLC35A3, USP35, KCTD21, CYRIB, CEP162, CCNI, SLC4A11, AGK, TOR3A, TESK1, SUFU, COQ8A, ACTR1A, TMEM9, ERCC5, MNT, CHPF, CUL3, CNPY3, PSEN2,
DERL1, SSNA1, ANAPC2, TMEM87A, GANC, PAXBP1, ZNF862, NCSTN, COPA, UTP23, ACTR1B, RAVER2, UBE2Q2, KAT5, TYW1B, ADPRHL1, SSBP4, RFXANK, BORCS8, VSIR, STUB1, RBMXL1, KYAT3, TRIM44, CPM,
BRWD1, NIBAN2, AIG1, NCOA3, COX20, DRAM2, CEPT1, UBALD2, CORO1C, ZNF544, SZRD1, NDUFB3, HYCC2, TTLL12, C1orf21, ZNF823, CACNB4, IFRD2, VGLL2, LRRC8B, TASOR, CNIH3, PTMA, KCP, BCL2L12,
P4HTM, C5orf15, HEXA, QRICH1, TBCD, GCC1, MYL6, SPG7, MAPKAPK3, CISH, PLAAT3, NKX2-2, CLIC4, ADGRB2, LRFN3, PTTG1IP, L3HYPDH, JKAMP, STK40, SMU1, SLC68A1, KCTD11, TMEM186, PMM2, CCSER2,
BCL2L2-PABPN1, BCL2L2, SH3RF2, PRSS23, SREK1, ZBTB22, GFRA1, PDE2A, CLK2, BACE2, MZT2A, KAT7, ITGA3, ING2, THNSL1, WASF2, EFEMP2, TBX20, PIK3R4, ZMYM2, RBX1, USP36, SIK3, HBQ1, ZNF527,
NOVA1, NOLC1, SLIT3, HACL2, ZNF790, SPAG7, STRN3, AP4S1, UNG, SLC25A16, OXGR1, FAM86B2, AGPAT5, POLR2J3, NUDT19, FAM20C, PPP1R13L, POLR1G, DIMT1, TC2N, CYBRD1, GCHFR, RACGAP1, PKNOX1, DDTL,
DDT, B4GALNT4, FAM174C, OSGIN1, CNNM4, SEPHS1, TMA16, SUMF1, LMO2, ZBED3, PARP2, GAS2L1, SCARB1, ENTPD4, TNKS2, FAM20B, TMEM18, GMPPA, CPLANE2, SOX4, UBASH3B, MKLN1, ACSS2, WIF1, HNRNPF,
NR3C2, FAM86B1, IKBKB, SMG7, KCNK1, NCKIPSD, NYNRIN, GPR108, ATP6AP1, PHKA1, DEPDC1B, THBS1, DEGS2, WDTC1, KIAA2013, MYG1, GOLGA7, ZNF529, HDAC2, EIF4A3, ZNF580, CITED1, RBM27, NUF2, TTF2,
ZNF322, SERPINB6, FZD9, DISC1, RRAS, MLLT11, LARP1, CDC42SE1, UQCRC2, BNC1, HEMK2, CATSPERE, NDUFS8, NECTIN3, NHEJ1, ETNPPL, NRXN2, ZNF672, SPAG8, MSL2, SOX8, LMF1, LINS1, ASB7, NUCLEOLIN,
CYP20A1, NAPA, COLGALT1, CPEB1, RASGEF1B, ZMPSTE24, LRIG1, GAREM2, EDEM1, JAK2, EGLN1, TSC2, NTHL1, KDM4C, ZNF500, LARP4, FAM174B, PEX39, ZNF792, HK1, DNAJA2, ATP1A3, GTF3C5, FASTKD2, SFXN5,
DNAJC5, AKT3, TMX4, TMEM222, ALDH5A1, TYSND1, HERPUD2, RNF128, DHDDS, YBX1, MMAA, DLG3, PDE7A, LNPEP, DPH6, OAZ2, HOXB4, POLD2, BMPR1A, CADM4, SLC9A6, PIK3CD, SLC16A6, ARSG, LIN7B,
HFM1, TDP2, CKAP2L, ACOT13, TIMM8A, CUL5, CYREN, APOBEC3F, SLC25A1, ETFBKMT, TBC1D19, SLC25A51, VPS50, SERTAD3, HEPACAM2, TRIP4, ZSCAN29, TUBGCP4, CPLANE1, GHDC, C1orf53, ATXN7L2, VAPA, ACOX3, NTNG2,
LCOR, PPP1R3B, MED23, TMSB10, ANXA2, C12orf57, ZFPM1, DYNLT2, FBXO44, FBXO2, ERMARD, DNAH2, TUBA1B, RXRA, DSTYK, MEN1, ACP6, CC2D1B, CXCR4, LGALS1, NATD1, NDUFS7, C15orf61, APOBEC3G, SP2,
ZNF383, ELOVL1, SIN3A, MDN1, FGFR4, ELP5, CTDNEP1, C17orf113, RIT1, PRDX2, ABHD12, PARD6A, LIG4, ACD, ABHD13, WDR36, UBAP2, RBP7, RFTN1, CCDC97, DNAJB1, EDC4, IRF3, SERTM1, CCSAP,
ZNF526, DEDD2, SNAP47, JMJD4, PDCL, ZNF562, NRBP1, ETV4, ARHGEF1, ABL1, SMIM12, NCKAP1, IST1, TSKU, FBXO17, NRL, DCAF11, ZNF566, ROMO1, NFS1, TLCD4-RWDD3, TLCD4, POLR3F, DZANK1, ZNF425,
ZNF398, ANKRD36C, N4BP2, MAP3K9, GNAL, TBKBP1, BCR, SNAP29, RBM42, PI4KA, ITGB3BP, EFCAB7, FSD1L, SLC16A11, RNPS1, CCDC33, PLK3, GIPC1, PPFIA3, C19orf73, ATAT1, PTPN1, CCDC124, COPS7A, ODAD1,
CABIN1, ANP32E, SYT5, MCOLN1, ITPRIP, CAPNS1, MTF2, BARD1, ZNF829, ZNF568, STX4, RABEP2, SNU13, CATSPERG, ATOH7, SKIC2, RALY, NELFE, IQCN, TNFAIP1, KCNA1, IFT20, STX16, TRIM37, ARID5B,
ATP1B1, ZNF691, RASL11A, ARL6IP5, SPTBN5, RBM15B, SLC25A37, ERGIC1, PGD, CDK5RAP3, UCN, TRUB2, MYH7B, GSS, COQ4, NOP16, HIGD2A, VPS13B, SPAG5, WNT10A, POMT2, GSTZ1, FAM13C, EIF2D, TOR1AIP1,
EIF2AK4, DMPK, SLC39A7, RXRB, ZNF608, SGMS1, GABPB2, RTTN, PUS7L, IRAK4, GNB2, NRBF2, TSPAN15, SF3A3, SYS1, NAPG, LRP6, ZNF76, SUDS3, ARMC1, MIB2, KCNK5, NAA30, CXorf38, TSPAN3,
MRPS2, PIERCE1, SLC24A1, INTS14, STMP1, PLEKHG4, MAGT1, CHMP2A, PRKD2, GET4, PEX3, LIMA1, ADAT2, INTS5, PTGER4, AMZ2, RFT1, AURKAIP1, MGAT4B, IL20RA, UBL7, UBE2D2, ELAVL2, RPP38, PUS7,
CEP112, ZNF233, SMARCD2, SH3GL2, GNAO1, ANKRD36, WBP4, NHLRC2, ELF1, DCLRE1A, BROX, AIDA, SELENOW, ZBTB45, DDX59, DPY19L1, RAB11A, ARHGEF12, PDK2, GLUD2, SPEF2, RFX1, PRPF3, C1R, ZNF709,
KCTD5, CEP83, PNP, DNAJC28, CAPRIN2, VPS35L, GPR158, ZNF394, SLC25A13, SIRT4, C12orf75, UBE2E1, NAXE, TMEM242, TMEM184B, FRA10AC1, DDX41, WWOX, ZC3HC1, PRDM2, NOL7, DBP, NUP62, IL4I1, ATF5,
FAM78B, TRMU, ZNF654, SAMD4B, CGGBP1, FEM1C, OLIG2, LIN9, PIH1D1, COG2, TOP6BL, ALDH16A1, SS18, RPLP2, PTK7, PAF1, ARHGAP24, TSEN54, POLR3G, MBLAC2, FOXJ3, DHCR24, SNED1, KCTD15, BCL9,
ZNF417, GSPT1, ZNF345, TMED1, GIT1, G3BP1, BRMS1L, STK10, SRCAP, PFDN5, LOC730183, ZDHHC17, CHGA, POLR3B, TRAF5, KDM3A, CDC25A, PCK2, SPECC1, EIF2B3, EIF4H, ATP8A1, SEPTIN2, HDLBP, EVL,
DCAF7, ZCCHC7, PITPNB, APOBEC3D, HIBADH, CDKN1C, ZNF335, IKBIP, APAF1, ZIC2, SLC22A4, NOC2L, DNAJC16, ANKRD36B, SHBG, FXR2, ZMYM3, SMAP2, HBP1, ENO1, AP1G1, PSD, OBSL1, NDUFS3, KBTBD4,
INHA, FBXL15, KLHL32, G2E3, VPS33A, TRIM2, SRFBP1, RPLP0, MLXIP, MFAP4, CAMTA1, ZNF524, RBBP5, FIZ1, GPX1, OTULIN, TCF3, NXT1, MAP2K2, HUS1, ZNF585A, SYNCRIP, LURAP1, SLX9, ZZZ3,
RAD23B, AFF1, TCF12, ZNF121, TXNDC11, RBM25, VPS9D1, KLHL24, CCT2, ZNF536, SIAH1, MIEN1, LBX2, KDM5C, PRELID3A, NOL8, CENPP, AP5B1, ZKSCAN2, TBC1D9, ADAR, RPL37, NAAA, SYVN1, SSTR5,
PTGES3, GPR137, TMEM259, METTL1, EEF1AKMT3, E2F7, FAM177A1, MAN2C1, TXLNB, STK26, NFKBIA, KAT6B, ZNF285CP, WASHC3, TMX2, MED19, AIP, UBE2Q1, IFT22, REXO1, NME1-NME2, NME1, KRABD5, WSCD2, ZNF260,
WASF1, TENT2, NUDC, CDO1, CDC40, DIAPH3, RNF41, NAP1L4, IMPA2, ELF4, BMP1, PPP3CC, MTUS1, BAG6, SSBP1, TARS3, CCDC174, GULP1, ERAL1, SELENOH, RESF1, AP3S2, EXOG, CREM, STN1
